Organism: Sus scrofa
Source: Gene Ontology annotations
Aspect: molecular function
Evidence codes: IEA electronic annotation

Genes annotated directly (2):
- ATF2 (activating transcription factor 2): enables, IEA
- EP300 (E1A binding protein p300): enables, IEA

GO term: histone H2B acetyltransferase activity
Catalysis of the reaction: acetyl-CoA + histone H2B L-lysine = CoA + histone H2B N6-acetyl-L-lysine.
Identifier: GO:0044013
Synonyms: H2B histone acetylase activity; H2B histone acetyltransferase activity; H2B histone lysine N-acetyltransferase activity
Parent terms: is a histone acetyltransferase activity
